Organism: Homo sapiens
Source: Enrichr library PFOCR Pathways 2023
Set type: genes read from a pathway figure of a published paper
Resource: https://pfocr.wikipathways.org/

Genes (18):
- AR (androgen receptor)
- BAD (BCL2 associated agonist of cell death)
- CBL (Cbl proto-oncogene)
- EGF (epidermal growth factor)
- EGFR (epidermal growth factor receptor)
- ERBB2 (erb-b2 receptor tyrosine kinase 2)
- ERBB3 (erb-b2 receptor tyrosine kinase 3)
- ERBB4 (erb-b2 receptor tyrosine kinase 4)
- GRB2 (growth factor receptor bound protein 2)
- JUN (Jun proto-oncogene, AP-1 transcription factor subunit)
- MTOR (mechanistic target of rapamycin kinase)
- MYC (MYC proto-oncogene, bHLH transcription factor)
- NRG2 (neuregulin 2)
- NRG3 (neuregulin 3)
- NRG4 (neuregulin 4)
- SHE (Src homology 2 domain containing E)
- SRC (SRC proto-oncogene, non-receptor tyrosine kinase)
- TGFA (transforming growth factor alpha)

Gene list: PMC7439204 F5
Study: PMC7439204
